GO term: N-terminal protein amino acid acetylation
Species: Homo sapiens
Database: Gene Ontology annotations
Description: The acetylation of the N-terminal amino acid of proteins.
Identifier: GO:0006474
Parent terms: is a protein acetylation; is a N-terminal protein amino acid modification; is a protein maturation
Child terms with annotated genes: N-terminal peptidyl-aspartic acid acetylation (2); N-terminal peptidyl-glutamine acetylation (1); N-terminal peptidyl-methionine acetylation (1); N-terminal peptidyl-glutamic acid acetylation (2)
Aspect: biological process
Evidence codes: IDA direct assay; IMP mutant phenotype

Genes annotated directly (5):
- AANAT (aralkylamine N-acetyltransferase): involved in, IDA PMID:11313340
- NAA20 (N-alpha-acetyltransferase 20, NatB catalytic subunit): involved in, IDA PMID:34230638
- NAA60 (N-alpha-acetyltransferase 60, NatF catalytic subunit): involved in, IDA PMID:25732826; IDA PMID:27320834; IDA PMID:27550639
- NAA50 (N-alpha-acetyltransferase 50, NatE catalytic subunit): involved in, IDA PMID:21900231; IDA PMID:22311970; IMP PMID:27422821; IDA PMID:27484799
- NAA11 (N-alpha-acetyltransferase 11, NatA catalytic subunit): involved in, IDA PMID:16638120

Further genes annotated to more specific terms (1):
NAA80
